# NLK human kinase ARCHS4 coexpression

Organism: Homo sapiens
Source: Enrichr library ARCHS4 Kinases Coexp
Set type: genes whose expression correlates most with the named gene across public RNA-seq samples
Resource: http://amp.pharm.mssm.edu/archs4

Genes (299):
ADAM11, ADAM22, ADAM23, ADCY1, ADGRB2, ADGRL1, AGAP2, AJAP1, AK5, AKAP11, ANK2, ANKRD24, ANKRD34A, APBA1, ARHGAP21, ARHGAP32, ARHGAP35, ARHGEF25, ARHGEF9, ARNT2, ARPP19, ASPNAT, ASTN1, ATP1A3, ATP1B1,
ATP2B2, ATP2B3, ATP8A2, ATP9A, ATRNL1, B3GAT1, BRSK1, BSN, C11orf87, CA11, CABP1, CACNG3, CACNG7, CADM2, CADM3, CADPS2, CALM1, CALM3, CAMK2A, CAMK2N1, CAMKK2, CASKIN1, CBLN2, CCK, CDK5R2,
CEND1, CHD5, CHN1, CHRM1, CHST1, CIT, CLCN4, CLIP3, CLSTN1, CLSTN3, CLVS2, CNKSR2, CNTNAP1, COMMD2, CPEB3, CPLX1, CPLX2, CREG2, CTXN3, DCLK1, DDN, DIRAS1, DIRAS2, DLG2, DLG4,
DLGAP1, DLGAP3, DNAJC6, DNM1, DNM3, DOCK3, DYNLL2, EHD3, EPB41L1, EPB41L3, EPS15, FAIM2, FAM131B, FAM163B, FBXW11P1, FRMPD4, FRRS1L, GABARAPL1, GABBR1, GABBR2, GABRA1, GABRA4, GABRB2, GABRD, GABRG1,
GABRG2, GALNT17, GAS7, GDI1, GNAO1, GPR26, GPRC5B, GRAMD1B, GRIA2, GRIN1, GRIN2A, GRM5, HAPLN4, HCN1, HCN2, HIPK2, HPCA, HPCAL4, HS6ST3, HSPA12A, HTR5A, IDS, INPP5F, IQSEC2, IQSEC3,
JPH3, JPH4, KALRN, KCNA1, KCNA2, KCNC2, KCNH1, KCNH3, KCNJ4, KCNJ9, KCNQ2, KCNS1, KCNS2, KCNT1, KCTD16, KIAA0513, KIAA1549L, KIF1A, KIF1B, KIF3C, KIF5A, KIF5C, KNDC1, LGI3, LMTK2,
LMTK3, LONRF2, LRRC8B, LRTM2, LYNX1, MADD, MAP1A, MAPK8IP1, MAPK8IP2, MAPT, MBP, MFAP3L, MGAT5B, MPPED1, MRTFB, MTURN, MYO5A, NAP1L2, NAPB, NCDN, NCS1, NDRG4, NECAB1, NGEF, NKTR,
NMNAT2, NPTX1, NPTXR, NRGN, NRXN2, NSG2, NYAP1, OLFM1, OPCML, OTUD7A, PACSIN1, PAFAH1B1, PCDHGC5, PCLO, PDZD4, PEX5L, PHF24, PHYHIP, PI4KA, PIP4K2B, PITPNM3, PLCB1, PLP1, PNMA2, PNMA8B,
PPM1L, PPP2R2C, PPP3CB, PPP3R1, PREPL, PRKAR1B, PRKAR2B, PRKCB, PRKCE, PSD, PSD3, PTPN5, R3HDM1, RAB11FIP4, RAB3A, RAB6B, RAPGEF4, RAPGEF5, RASGRF1, RASGRF2, RBFOX1, RCAN2, RIMS1, RIMS3, RIMS4,
RORB, RP5-1187M17.10, RPH3A, RTN3, RTN4, RUNDC3A, SCAMP5, SCN1A, SCN2A, SCN2B, SCN3B, SCN8A, SECISBP2L, SEPTIN3, SEPTIN4, SEPTIN5, SEPTIN8, SHANK1, SHC3, SHISAL1, SLC12A5, SLC17A7, SLC1A2, SLC24A2, SLC25A23,
SLC6A17, SLC6A7, SLC8A2, SMIM10L2A, SMIM13, SMIM43, SNAP25, SNAP91, SNCB, SNPH, SORT1, SPTAN1, SPTBN4, SRCIN1, ST8SIA3, STX1B, STXBP1, STXBP5L, SULT4A1, SV2A, SYN1, SYN2, SYNGAP1, SYNGR1, SYNJ1,
SYP, SYT1, SYT11, SYT16, SYT2, TCEA2, TMEM130, TMEM151A, TMEM151B, TMEM59L, TMOD2, TPPP, TTBK1, TUBB4A, UNC13A, UNC5A, VAMP2, VSNL1, VXN, WASF3, YWHAG, YWHAH, ZNF124, ZNF365
